Organism: Rattus norvegicus
Source: Gene Ontology annotations
Aspect: molecular function
Evidence codes: IEA electronic annotation; ISO sequence orthology; ISS sequence or structural similarity

Genes annotated directly (3):
- Fahd1 (fumarylacetoacetate hydrolase domain containing 1): enables, IEA; ISS; ISO
- Me1 (malic enzyme 1): enables, ISS; IEA; ISO
- Me2 (malic enzyme 2): enables, ISO

GO term: oxaloacetate decarboxylase activity
Catalysis of the reaction: H+ + oxaloacetate = CO2 + pyruvate.
Identifier: GO:0008948
Synonyms: oxalacetic acid decarboxylase activity; oxaloacetate carboxy-lyase (pyruvate-forming)
Parent terms: is a carboxy-lyase activity
